Compound: PD230590
Species: Homo sapiens
Database: Probes & Drugs

Targets (4):
- GAA (alpha glucosidase): biochemical pActivity 5.3
- MAPT (microtubule associated protein tau): biochemical pActivity 5.05
- RECQL (RecQ like helicase): biochemical pActivity 5.05
- RORC (RAR related orphan receptor C): biochemical pActivity 6.18
